# negative regulation of humoral immune response mediated by circulating immunoglobulin

Organism: Rattus norvegicus
Source: Gene Ontology annotations
Aspect: biological process
Evidence codes: ISO sequence orthology

Any process that stops, prevents, or reduces the frequency, rate, or extent of a humoral immune response mediated by circulating immunoglobulin.

Genes annotated directly (3):
- Foxj1 (forkhead box J1): involved in, ISO
- Fcgr2b (Fc gamma receptor 2B): acts upstream of or within, ISO
- Ptpn6 (protein tyrosine phosphatase, non-receptor type 6): acts upstream of or within, ISO

Further genes annotated to more specific terms (8):
C4bpb, Cr1l, Cr2, C4bpa, Cd46, Cd46l1, Susd4, Zp3r

Identifier: GO:0002924
Synonyms: down regulation of humoral immune response mediated by circulating immunoglobulin; down-regulation of humoral immune response mediated by circulating immunoglobulin; downregulation of humoral immune response mediated by circulating immunoglobulin
Parent terms: is a negative regulation of immunoglobulin mediated immune response; is a negative regulation of humoral immune response; is a regulation of humoral immune response mediated by circulating immunoglobulin
Regulates: negatively regulates humoral immune response mediated by circulating immunoglobulin
Child terms with annotated genes: negative regulation of complement activation, classical pathway (8)
